# BIOCARTA_ATRBRCA_PATHWAY

Organism: Rattus norvegicus
Source: MSigDB C2, Enrichment Map gene sets
Note: members projected from human orthologs

Genes (17):
- Atm (ATM serine/threonine kinase)
- Atr (ATR checkpoint kinase)
- Brca1 (BRCA1, DNA repair associated)
- Brca2 (BRCA2, DNA repair associated)
- Chek1 (checkpoint kinase 1)
- Chek2 (checkpoint kinase 2)
- Fancc (FA complementation group C)
- Fancd2 (FA complementation group D2)
- Fancg (FA complementation group G)
- Hus1 (HUS1 checkpoint clamp component)
- Mre11 (MRE11 double strand break repair nuclease)
- Nbn (nibrin)
- Rad1 (RAD1 checkpoint DNA exonuclease)
- Rad17 (RAD17 checkpoint clamp loader component)
- Rad50 (RAD50 double strand break repair protein)
- Rad51 (RAD51 recombinase)
- Tp53 (tumor protein p53)
